# Parietal_lobe (part 1 of 4)

Organism: Homo sapiens
Source: Enrichr library Jensen TISSUES
Set type: genes or proteins expressed in a tissue or cell type
Resource: http://tissues.jensenlab.org/

Genes (9918):
KAT6B, G3BP1, ZGRF1, DNAJB2, PSMB10, PIK3CB, RGS22, TOPORS, MFAP3, CTNNA1, UNC79, DNAJC24, RGS3, DNM1, POLR2J, SLC25A40, ZNF410, C11orf71, MANEAL, TMX3, SSH3, TBC1D4, NAT10, PIK3C2A, PARP6,
CHST10, VCAN, ANO4, LMTK1, PDK2, IDH2, ASMTL, RYK, GRK6, SESN3, TENT2, DERL2, YWHAZ, THSD7A, CRELD2, CHCT1, PPP1R7, ZNG1F, MED14, POLR2K, SPMIP6, KRABD3, TAGLN3, HOOK1, PCSK2,
ERAP1, PRRX2, NFIX, DAB2IP, FAM131A, GRPR, ZNF777, ERCC2, MAMLD1, EIF3H, H2BC21, ANKS1B, P4HB, ZDHHC7, ERMP1, ZNF90, CNDP1, MAN2A2, EEF2KMT, DAP, PELP1, RGS2, CDH19, MRPL46, ANKRD40,
COMMD2, ZNF358, EEF1A2, MYL10, SLC30A8, BTG1, RNF123, ZNF292, DYNLT3, DRC1, TSPAN3, MLYCD, BCAS2, PLA2G12A, ST6GAL1, MATK, PKP2, PRKG1, MAPK7, YEATS4, ELMOD1, ODC1, COL4A5, PLEKHH2, LRRK2,
UBE2M, EHD3, FABP3, S100B, LIX1L, EIF5B, DSG1, MSRA, SEMA5A, NIFK, NETO1, PER2, CRACDL, DNAAF5, LRRK1, TMED10, UQCR10, RASL10B, NAV3, BAZ1B, FBXO9, KIFC2, DNAJC3, FAM193A, GNPDA2,
DHX16, MAPRE3, MYH14, CUL2, MSH5, MAPK12, TMEM183A, MGAT3, ZNF503, ZNF768, CEBPB, AP3B2, SH3RF2, PRKCB, CELSR2, ARRB2, SCRN3, ABLIM1, RAB39B, ENTPD3, SMAD4, IFT122, PEX26, EIF2AK2, U2AF2,
CSF1R, PIK3CA, MRPS17, NME1, MYPOP, YIPF3, PTPN1, PRMT9, LAMP5, STAU2, TCIM, TOMM22, SYS1, UBE4A, TTC23, EXOSC10, RIPOR3, FSTL4, RRP8, ATP11B, CLN3, LRWD1, PHB2, ATG7, FAM120C,
ZNF485, MCMBP, PLCG1, TIGD4, COPS8, NOAZFP, RNASEK-C17orf49, SYT14, CYGB, ASTE1, ATP5F1D, CTCF, ZNF839, RGS12, PAIP2, HCN1, RPL19, TAF8, ANTKMT, MYH9, CGNL1, OPA3, SLC27A4, ELF1, ADSS1,
NAT16, ISOC1, MAMDC4, FCHO2, AP3S2, ZNF672, SRGAP2, SAMD14, PTPN21, RPL23A, LRCH4, PTGFRN, HES6, PDCD7, AKAP10, ZNF713, FNDC5, PCBP1, LMTK3, PIWIL4, R3HDM4, MBD3, STAT3, LSM5, PAX6,
IFI27, ST7, PTRH2, TFIP11, GALNS, SPATC1L, NIT1, ZNF638, WWP1, NUP88, DCTN1, GMPR2, ANKRD42, MPDZ, TMEM222, PRMT5, ZFC3H1, KIT, KSR2, CEP128, SLC25A44, PRAM1, ALG13, ARL4C, MC5R,
LPGAT1, AP1S2, C2CD2, CX3CR1, NSUN4, RPP25L, L3MBTL2, ALDH3B2, PPP2R2A, WASF2, RRM1, RPL29, STAMBP, PPP1R12B, TAF12, CRHR1, RALYL, INPP5E, AASDHPPT, RHNO1, BCAT1, INTS3, ASIC3, ZNF622, LBX2,
ANKRD35, SUN2, POU3F1, NR2E1, GPR3, NEK9, PTPN6, KIF5A, UTY, PRR29, NUDT9, HIVEP1, CDK9, MAPK8IP2, AGTRAP, BBS5, CASZ1, SIPA1L2, ZNF830, PACSIN1, DYNC1I2, IGSF9B, BCL2L2, TPP1, VPS13B,
MEST, SMYD2, SLC26A11, KCNJ2, TRMT1, GNPTAB, LRPPRC, SUGCT, VLDLR, CDO1, NCS1, AKR1C1, ZNF512, ATG2B, CBLN2, ATCAY, USP7, LRP4, LRFN5, PDZD9, LMBR1, VCY1B, SALL1, UGGT1, EMD,
ATAT1, TOP6BL, PEX3, PTPRN2, ATP5PO, TBC1D12, PDHA1, FSD1, ZBTB22, ATG9A, HSPA8, PABPC4, MLH3, RPUSD3, DRP2, RIPOR2, PCDH12, MTMR3, XRCC5, LMF1, ZXDA, TBC1D32, ARFGAP1, TOMM7, PLAT,
AHI1, SLC71A3P, KGD4, SH3RF1, SMIM7, TNFRSF12A, TUFT1, KCTD20, DYRK1B, KCNS2, HEMGN, SAT1, BRAF, GPR37, STS, NAB1, NELFCD, TLCD3B, NRGN, GIT2, VPS9D1, RSPH10B, VSIG10L, SURF1, SCARB1,
DNAAF11, SEMA3C, SEMA7A, MSRB1, B3GALT6, ZDHHC3, RBM8A, ZNF546, TCEANC2, DTWD2, SMARCA4, STARD13, FAM124A, CIAO2A, PARD6A, NDUFA10, GLG1, IMMP2L, RPL27, MED12L, RAVER2, KBTBD4, FER, PIK3CD-AS1, SLX9,
EIF3D, CIRBP, CYP2U1, TMEM254, MEF2D, CIC, CHML, RITA1, SGCE, SLC15A2, RAB11FIP5, B2M, ST13, UCMA, GSN, IPO11, NIPAL1, DAPK3, IRS2, RBM23, ZHX1, KALRN, TMED1, MOB4, TMX1,
PHF2, THRB, AEBP2, YWHAQ, NUDT3, ATP5MG, CDR2L, TINF2, GNA11, ICA1, BBS7, AUH, PARL, BACE1, AGO2, LRRC37A3, PITHD1, VAT1L, SCNM1, GRB7, GLT8D2, PPIE, ARGLU1, TWF1, PGM2L1,
SUCLG1, VTI1B, MET, CHST9, MRPL20, ANKLE2, ITPR2, ITPRID2, CALM1, ZCCHC24, NUDCD2, NFAM1, GAK, PABIR2, CLASRP, NOL10, USP2, PTPN3, TCERG1, MRPL23, EMX2, DUSP14, CCPG1, PARP4, BAIAP2L1,
MAP7D2, GCA, DDX24, CHRNA4, MAP3K13, ZNF212, L3HYPDH, CHCHD3, CCDC136, DPY19L4, BMPR1A, PARM1, AKTIP, NDUFS2, RPF1, SETD6, WDR5B, NDUFC2, RAB6C, TMEM123, ELP1, SST, GRAMD1B, LIN7C, CITED2,
POLR1G, WIPF2, SOD1, NABP2, ZNF280D, TM2D2, WAC, ISLR, SH3BGRL3, IGFBP3, CEP70, GPRIN3, TNR, TGOLN2, PDE7A, VPS25, TUBB6, FDX1, ACTR8, HSP90AA1, PDE1B, BRINP2, MYO10, TMEM165, SAMHD1,
HYDIN, WBP2NL, ERCC5, UGDH, BCAS3, MAN2B2, HIKESHI, SRPK1, FAM149A, PILRB, GRAMD1C, KANSL3, MESD, RABGAP1, MAPK6, PRR11, NGEF, ATG16L1, NPTX1, MFSD2A, BAHD1, H1-0, KIAA0753, THAP7, SPIRE1,
KLF9, C1orf52, PATL1, ZNF441, CTRC, POLE4, PRRT2, AHSA1, ARFIP1, MIEN1, SLC30A7, SLC30A3, PAPOLB, SPSB3, MRPL9, SPATS2L, CORO7-PAM16, INTU, TRRAP, EEF1B2, DOC2B, IRX1, NCDN, WDR26, NDFIP1,
FBRSL1, IP6K1, MAP2K1, HIVEP2, NECAP1, TMEM54, CACNA1E, NOTCH3, LTBP4, ITFG1, ACAP1, ARHGEF40, HBA2, OGFOD1, RNF115, MDC1, NELL1, AMACR, FAM219A, EOLA1, PRPSAP1, MED15, ZBTB11, EML4, C16orf78,
GABPA, CRLF1, ENGASE, POLA1, JAGN1, ORC4, DIRC1, ZNRF1, CREBBP, SCN3B, RIMS1, CACNA1H, AGPAT3, STIL, SFT2D2, AMFR, LTBR, DUS3L, CALR, RBM42, ATP8A1, CHMP1A, TPST2, BBX, ZFP57,
CTSB, TFAP4, GIT1, PMS1, PSEN2, RASAL3, ANKRD36C, DNAJC21, MYBBP1A, CHMP4A, SPRED1, GPM6B, CHST5, SIAH1, SYNGR3, TAMM41, CLSTN1, ARMC2, LRCH2, MSL3, VPS41, ENTREP2, GATD1, HAS3, FASTKD4,
SNCG, IMPA1, SCNN1A, UBE2D2, RASAL1, DCN, SF3A3, KIF3A, PTPN11, RAE1, PPM1K, RYR3, GPS1, SCYL2, ARCN1, BTBD10, RBM26, HEPACAM, OGG1, NNAT, TNK2, GPI, LEMD2, SPON2, ISOC2,
POGK, CFAP300, MIMS2, PTPRE, RAB2A, ATP5F1E, TONSL, SHLD2, ZNF460, ZNF17, ODF2, IP6K2, HTT, VPS52, ITPKA, PCDH1, EWSR1, NMT1, LCE3D, ATP13A4, RPS4X, PHF14, TECRL, PLCH1, FAR2,
SUZ12, KCMF1, TET3, RERG, TANC1, TMEM144, ULK1, LONP2, TTC9, TEX15, MAPK8, GALNT9, RNF185, HAX1, MSH2, LRRFIP1, VHL, TOB2, ADPGK, SATL1, ISCU, PCBP3, GBA1, FLII, NECTIN1,
GCSH, HNRNPH1, BLVRB, CISD1, NLRP1, QKI, RHAG, NSUN5, PDZD8, CMAS, MAP1LC3B, TMEM161A, NUPR1, PTDSS1, ELAVL4, HDAC3, B3GALT2, COA3, SMG7, DNAJB9, TAF11, PNPT1, DCTN5, FUT1, TOP2B,
AKNA, SMN1, ZNF282, XPOT, TSC22D4, CDC37L1, INO80B, MMS19, THBS4, CRYZ, UBL5, ATRNL1, PSMD11, LGI4, DDRGK1, IK, SLC1A1, ATG4C, SLC6A7, ARMC1, MYBL2, Q9H3C3, CHD6, PDIA6, SHOC2,
NLN, FBXO28, SHISA3, SLC41A1, ASXL3, RANGAP1, SLC16A2, RHOBTB3, CHRNB2, MPP1, GARIN2, PSPC1, PRXL2B, PLXDC2, CCND3, TOLLIP, SEMA4C, MAPKAPK5, FBXO7, R3HCC1, EGFLAM, GLIPR2, CDH8, LARP7, BGLAP,
VPS29, SELENOO, DDR1, TMEM196, THUMPD1, MRPL50, SLC35A1, LINC01561, MTRR, PFKL, TRAF4, RPS6KA3, ADAMTS8, GRB10, PPTC7, PPAN-P2RY11, EIF4G1, KICS2, ANAPC7, GM2A, CRBN, BEX3, DCAF5, ARHGEF25, NUCLEOLIN,
CALM2, IFT27, SUPT6H, MRM2, STK32C, RNF5, STT3B, GH2, ARMC10, FBXL5, PMVK, PAQR4, ZNF341, MGP, SRP72, SLC71A2, GEMIN2, AMMECR1, PDHX, GRIA1, AMZ2, MIMS1, MAP6, ECI2, CSNK1G3,
SLC8A2, MRPL22, MXD3, MMD, PIGM, C3orf18, ATF6, SIN3A, DPY30, RPS29, CBX1, LSM1, FERMT3, NPAT, KIAA0319, POLR3A, CCDC110, OVOL3, ADRB1, MATR3, SERPINB9, DNASE1, ADAT1, ME3, ZNF689,
GOLM1, AP2S1, SEMA6D, ITGA7, ZNF526, ZNF248, PSME3, ULK3, ANKIB1, MAOA, TMEM141, ATMIN, CRY1, NUDT21, CRYL1, PPP1R2, PEG3, DUSP5, CCDC59, MANSC1, ACAT2, SMC6, BOC, ABHD8, VDAC3,
ATP6V0B, TENM1, HDGFL3, HUNK, GNG3, HADHA, ASB1, PHACTR3, TOMM40, CFDP1, SQSTM1, WDR45B, NAA60, DHX29, NDUFV2, GRPEL1, LDHB, TRIR, GSTP1, NLGN1, KCNH7, CBS, RPL7, SDHAF4, CHD8,
SCYL1, CLIP1, EXOC3L2, SPART, NREP, ADARB1, ENOPH1, ANKRD31, TMSB10, CD276, PCGF5, PRR12, OCIAD1, HID1, NAV1, MRTFB, RASGRF2, ZC3H18, MAP4K2, MIGA2, CYP2E1, FHIP2B, DNAJA3, RNF13, ASCC3,
UBE2G1, FOXP4, TXLNA, EDC3, MAFB, CADM4, PRKACA, NCK1, BARHL1, LGALS3, NOL4L, CCSAP, COPG1, TIPE3, CHLSN, PDP2, PCDHB3, WWC3, TSGA10, UBL4A, SBNO2, ZNF280A, SETD1A, KCNC4, CUL4B,
BAIAP3, MGAT4A, GJC2, TMEM121B, BRPF1, RPP21, IRX3, ZNF692, SNX5, PLA2G6, ECE2, CPO, CDC42EP4, MAZ, SEPTIN7, TMEM132A, FOXH1, CAMSAP2, DOLPP1, GRTP1, TSC22D2, EIF2AK1, CAD, PBXIP1, TMEM62,
AGO3, RAN, CKAP5, USB1, CDH2, TMEM65, CEACAM4, STOX2, CCDC50, NCAPD2, METRN, NT5DC3, SNX14, MYH11, DCAF4, ABCA3, PSMG1, SLC17A8, HSPA1A, LMTK2, MAP3K5, CNTN4, SNRPB, KCNG4, CASQ1,
LRRC40, SNX10, OR2L13, SART3, STARD9, MUC2, NIN, FOXC1, GRIN2B, OLR1, FUNDC2, HNRNPH3, PLXND1, CCT6A, UBXN10, ABCC10, DIP2C-AS1, KDM5A, LIPM, THOC5, RBM22, RETSAT, EXOC7, SMAP2, DNMT3A,
LRP6, MPND, SON, CDIN1, AGL, ATP2A2, PRPF3, BTBD2, SCN8A, FHL1, ZIM3, CAPRIN2, SRSF6, NAA40, HSD17B14, ABCF1, SEZ6, ACTN1, ANKRD6, NAGPA, C8orf58, SUPT4H1, LEPROT, IQCJ, PCDH19,
SLC7A6, ERV3-1, CNIH2, NAT9, CLIC2, TCEAL1, FARP1, IDH3G, CEP97, TET1, ADGRA2, SLC39A6, ATP1B3, ZFYVE26, BOD1L1, SPTSSB, GBP4, GPAT4, TMOD3, TSC22D3, KRR1, ADGRL2, PSMC6, RAD50, MARCHF8,
DIMT1, RECQL5, GPR75, KDM1B, CASP3, PREP, NT5E, EVI5, ATG13, TRIB1, FOXA3, SNRPF, SBNO1, NRXN1, PDGFRA, ZBTB16, PUM1, FLVCR2, JUN, NDUFAF5, OAZ2, USP54, GNG2, TEX13B, COX7B,
UTRN, CRK, NOXO1, PPP5C, ZNF543, ELAC1, ECH1, MAF1, NME4, SHISA4, PEX5L, RCSD1, BCOR, UBE2O, RIC3, ANKRD12, NOP10, MTMR9, CDAN1, SLC13A4, ABTB1, DECR2, MT-ND6, PDE8A, MAB21L1,
ATXN2L, ANK3, EIF4A1, BICRA, ELOVL5, USP43, YIF1B, SEC23B, GALNTL5, IFT172, DIRAS1, PDE8B, PRKCG, VTA1, SMCR8, NDUFA11, FBXW5, UGP2, EIF2AK3, TRAPPC4, SEC14L5, CFAP251, BCL2L13, UFD1, ASCC2,
TMEM43, PPM1D, SPATA9, MIIP, PLEKHB1, TMT1A, ZNF318, PRR3, MAP2K7, USP11, TYMS, HSPA13, FAM184B, HDHD3, METTL17, PTGES3, OCEL1, NUP62, MOK, TMEM38A, GUCY1A2, GDI1, ZNF317, PRSS48, PABPC1L,
FAM169A, DNAJC27, ELN, NDNF, IL17RE, ZNF322, RHOA, DYNC1I1, TSPAN17, EMX1, KIAA1549, AP1G1, EI24, LGALS8, GNG10, FIBIN, RALB, AAMP, FAM120B, NEIL1, TMEM161B, RMP64, DHX40, SYBU, ATOSA,
VCF1, DUSP6, SLC5A11, C18ORF21, DDI2, PHYH, NADK2, ANK2, CLEC3B, COX8A, PSMB5, SHKBP1, RIN1, SH3GL3, ECE1, DDX3X, DNAJC5, SCARB2, CLNS1A, DPM1, ATRX, COASY, SRP68, MLC1, INHBA,
MFN1, MYEF2, HEBP1, OAF, STXBP5L, MRPL24, PIGR, PNPLA8, UCK1, TRAPPC3, XPO1, DEF8, ARPP19, SNAP47, CHUK, XPO4, OLIG1, KLF10, ELOVL7, ATP5IF1, TPI1, LRFN4, SLC36A2, PRKAA1, POLG,
PDE4B, YJU2B, ACTB, ABR, INPP5D, COG7, R3HDM1, DCTN3, FKBP1A, RPL27A, PNN, ZNHIT6, HEXD, UQCRFS1, ITGB1BP1, ART5, GPN2, SIMC1, RSPH3, GBF1, PPP1CA, SSNA1, GLDC, ADH4, CNOT8,
KLHL32, WTAP, RFPL3, ST8SIA6, ATP13A3, ARHGAP42, YBX3, ABHD18, TMEM60, SMAD2, PLXNC1, SPANXD, OSGIN2, NRAS, STAM, SPTBN1, ZMYND8, CACNA2D1, SYT3, E2F4, SIRT5, MRPS21, RPL36AL, PLAAT4, FAM162A,
PITPNM2, TARS2, PTPN23, EIF2B1, CEBPG, MRAS, GUK1, RGS1, RPS6KC1, PSD, VAPA, ADIPOR2, IRX2, ARHGEF26, PRKACG, ACVR1B, CLEC11A, ZNF124, RPA3, BUD23, CHMP5, FAM20B, MTRF1L, GBA2, GPR83,
EIF3I, HIF1AN, AGPS, IRF2, CHKA, DHX15, TMEM14C, FAM135A, RRAGC, TAPBP, ZNF547, LGR5, ABCD4, NSD2, DNAL4, SLC35A4, NFKBIB, SEC23A, MAGED2, SV2C, CWC25, ERBB4, KRT8, NUDT16, NOVA1,
HSD17B12, HTR3C, CPEB3, MRPL21, PRPF18, CIART, CCNP, DLG5, PRPF6, TBC1D30, IRF2BP2, KCNJ9, PRRT3, TRIO, MED31, YTHDF1, TGFB1, AKAP1, MCM3AP, SMIM43, ATP5PB, ZNF514, FBXO31, RPL34, ZBTB45,
NIF3L1, GUF1, EPHA4, GATD3, PODXL2, IFFO1, GUCA2A, STK25, FOS, DRC4, C14orf132, NCOA5, HDAC1, TAP1, NACC1, ZNF12, GUCD1, ITGAX, GTF3A, SNAP29, HUS1, SLC44A2, CBLL1, ADAMTSL4, TRPV6,
CD74, SARM1, TTBK2, THRA, GYPC, ARHGEF10L, AMPD2, MSRB2, C9orf78, MTNAP1, ZYG11B, C19orf53, RASA1, ADRA1A, CENPK, PYGM, ZDHHC6, ECPAS, LARP4, PTPN13, ADGRF3, VOPP1, C5orf22, ANKAR, MTO1,
MTCL1, CEP295, SSU72, CDKN2D, GOPC, SEH1L, C1orf21, ZFP36, CADPS2, SLC22A17, GRINA, SSB, MOBP, MSH3, RHOC, S100A6, SEC13, MXD4, FAM174A, UBXN7, SLC2A14, RALA, NUBP1, VCPIP1, SEPTIN9,
MXRA8, PSMA1, SLC12A2, MGST2, RPA1, ATP5PF, EXOC4, ANXA5, ZFP36L1, ARX, RELCH, CTSD, KCNF1, TICAM2, MISP, SLC1A6, PAFAH1B3, EFNA2, TTBK1, MERTK, CEP120, CDKL1, ISL2, ADSS2, ATP11A,
BEGAIN, HSPH1, UCHL1, ATXN7L3, MBD3L2, HAPSTR1, SYNDIG1, NFATC4, CDH9, MRPL36, ASNSD1, ARFIP2, PSME4, VPS13D, MESP1, DEPTOR, PIP5K1A, ST6GAL2, TRIB2, PVR, ZNF565, PNRC1, SLC12A4, RSPH4A, STK17A,
ULBP1, FURIN, ZNRD2, ZNHIT3, TSEN15, FERD3L, 61E3, LCP2, PDE6B, ZNF398, DDIT3, NKIRAS2, KANK1, ACACA, IL17RB, VPS45, UNC13C, BARD1, ARFGAP2, RPS19, PLPBP, DENND4A, NMNAT2, YOD1, SYNGR2,
CPNE4, MCOLN1, ZNF324, BBC3, MYH10, IRS1, HECTD2, C1D, BRWD3, EEF1AKMT1, MPRIP, RPS21, PSMA5, DCX, SYN1, PDS5A, SDHAF2, MARK3, EPS15, JPH4, SUMO4, PTRHD1, ACD, PLEKHA7, NRSN2,
ZNF365, ANKS6, DGKD, ZFP69, ZFP82, TFPT, RPL23, SH3BP5L, DHX34, L3MBTL3, HNRNPA3, ASPHD1, ATP6V1B2, MAP10, ANXA11, UNC13B, GPN1, RBM12B, PPP1R9A, USP24, HTR1F, LARS1, TAF6, KLC2, RPL5,
CALB1, ZDHHC5, IQGAP3, SNCB, ACTR1B, MRPL17, CTNNBIP1, RANBP10, CABP1, RNF169, CD79B, CLASP2, VIPAS39, LRRCC1, EEIG2, BCL7B, NCSTN, JAM3, MTHFD2, VWA7, CD99, LRP8, GRM2, TLK1, CCNE1,
DHPS, GALK2, ELMO2, KLF14, XKR8, TCF25, PRPS1, KCNA5, GLRX2, VGLL4, DNAJB5, ABLIM3, SLC8B1, ADIRF, HM13, IRGQ, NPTX2, ERICH3, SRSF4, TMEM243, SNRPA, GRM5, FGFR1OP2, FBXL7, UBXN4,
APEX2, LIFR, MYLK, MVK, RPL13, ZNF189, CERS2, TIMP3, ZNF385B, CACNG8, FASTK, RHOG, MAML2, ZSCAN18, SEMA6A, NPM2, ATP5MF, PCDHB7, ISCA2, PLAAT3, GLT8D1, ESF1, TMTC3, PEA15, SELPLG,
RBM3, STN1, ANKRD13A, PTPN18, QPRT, ME1, NUDT11, OR2L2, SEPTIN10, UQCC2, KLHL11, IWS1, CD96, KLK9, DGCR8, THY1, PTCHD3, RETREG3, XPNPEP3, DGKZ, VPS18, CCDC184, VPS35, DNAJB1, CCNG1,
HERC2, CXCL14, SFT2D1, DCBLD2, CDC5L, MOB3A, PIGW, PA2G4, RBPJ, CCDC28A, ITGB4, CAMTA2, ATRN, LDB3, ZNF521, PHLDA1, SLC24A4, DUSP26, CAPN2, SOCS7, RYR1, WIZ, SCG2, CORO1C, N4BP1,
HACL2, ADAMTS3, AGFG2, DGUOK, MYL6B, FGF1, TRIT1, DHRS11, TIRAP, GINM1, LAYN, MCCC1, SF3B3, ANKRD24, CHORDC1, RBIS, SELENOM, NOP14, CLPP, CIAPIN1, ACYP2, ARL6IP5, HRH2, SMOC1, SORBS2,
TTC1, ATP9B, GPNMB, RAB40C, HNRNPA2B1, WDR73, LEPR, KCNT1, TRIM65, FAM241B, MTA1, STMN2, RNF157, GLIPR1, UNC45A, BLTP2, PIGV, COPS5, EIF5A, GARS1, YLPM1, CLEC18C, PRDX3, SPATS2, ENKD1,
RPS8, PPFIA4, TBC1D5, RALBP1, SNAP91, RMND5A, CAPS, ANKRD54, PAK1, PGRMC1, DYNC1LI2, SLITRK1, APOE, FKSG49, NF1, FEZF2, SH3PXD2A, SNAPC5, DOCK4, PLPP5, COPA, MYRIP, LCN2, DSCAML1, EPC2,
NRIP3, ZNF419, CHST1, HAGH, MT3, POMP, RPS27, ATP6AP1, PRTG, UBE4B, FRYL, MAP4K5, PPM1B, ATG4B, IL6ST, AFAP1, CHURC1-FNTB, PFKP, ZDHHC12, URM1, NCKAP5L, LRRC37A, NCOA7, KHDRBS1, ERC2,
MYO9B, NUFIP1, COG6, POLR1A, SYNGAP1, PID1, SH3GL1, GLRX3, BICRAL, NT5C2, SYNE2, PTPMT1, NSMCE1, PSMB2, ARID5A, ETF1, TXNL4A, SBDS, PCDH11Y, PSMF1, SLCO2B1, RAPGEF3, GLRX, TTC19, RPS25,
GNAI2, MRPS26, STEEP1, DIRAS2, NAA50, RNF170, PFDN5, ERGIC2, KYAT3, HDLBP, LSS, GLS2, FMN1, NAP1L2, ANKRD11, SPP1, DNAJB6, NRG1, TNIP1, SDF4, NSUN6, HLA-E, SLC16A7, MAPKAP1, FAM171B,
ASPH, MRPL49, PYURF, PUS7, JMJD8, FAM13A, AMPH, CERK, TMEM176B, MMGT1, UBE2E2, KIAA0930, ALDH18A1, SIRPA, FZD8, TET2, TBC1D10B, NAP1L5, HNRNPDL, NEU3, DYRK4, GTF3C1, C9orf85, SOS1, CCNG2,
LRBA, MKRN2, HMG20B, ATP10B, RTF1, RAD9A, GAB1, SMARCE1, TANGO6, HMG20A, DUSP3, PNMA8A, NXPE3, TCEAL2, AP3M1, MRPL28, APMAP, MAPRE2, AP3M2, PCNX4, OARD1, PABPC1L2A, PITPNA, LAMP2, REPIN1,
GAS2L1, TBC1D22B, KLF13, SYNJ2, LRP3, POLR3K, ING3, UTP6, TDRD9, KCNH8, CRKL, EPAS1, KIF22, ZIC3, AP2B1, HDHD2, RING1, ANKRD36, LDLRAP1, CHN1, EDRF1, EXTL1, NYAP2, PPP1R26, UCKL1,
OR6Y1, ADAMTS19, ADAMTS1, RHEB, PACRGL, TIGD1, SHF, ZZZ3, PPP1R10, KBTBD7, ANKDD1A, ERI3, CAND1, SOX1, OXNAD1, CCDC88A, RGL1, SHROOM1, PAK2, CAGE1, STK4, HEATR6, LMOD3, LVRN, KCTD10,
LIME1, RPS11, RAB10, CD81, SDHAF1, MED30, TRNT1, GNB1, FNBP1L, TCF20, PPID, DDX17, GCLC, AIFM1, PLS3, MAVS, DEUP1, YWHAB, RAB21, DENND5B, THEM6, POLDIP3, KIAA1671, RNF166, FAM81B,
STRN4, SNAI3, AACS, KIF21B, AGAP10P, FBXO41, CDR2, YWHAH, MANF, SKIC8, BTAF1, RIC8A, NDUFS4, PRDM11, SSR3, NCAPD3, ATP2B4, ITCH, ATP6V1G2, TBCD, IARS2, MSANTD3-TMEFF1, LOC389199, POU6F2, MBIP,
TSPOAP1, TYROBP, FBXO25, CUL1, SAP30BP, PCDHB12, NPRL3, ANGEL2, ULK2, TBC1D9B, CARNMT1, VXN, CRYBA2, LOC100286914, IFIT1, GTF2H5, PTP4A1, ANKRD39, RNF182, ARMC9, SLC15A4, TBR1, RAB33A, TRIM28, BBS1,
RPL28, COX14, MGST1, CD320, RAB7A, ZFP36L2, HS3ST4, CYB5A, NCAM1, HARS2, MAP1LC3A, NTRK2, ADSL, STRAP, UFC1, LUC7L, BMP6, FAM81A, CHCHD2, SEMA6B, NOLC1, SPATA2, SEC16B, SMARCC2, PTK2,
PIKFYVE, PLCD3, SLCO3A1, C7orf25, HEY1, PDCD2L, ACADSB, PPIB, GAPDH, ATP6V1A, TMOD1, RCN2, FEZ1, CENPC, FGFRL1, ZNF300, RABEP2, DCTN2, RSBN1, INPP4A, LPAR1, EPRS1, GSKIP, RPL26, JKAMP,
BCL11A, ZNF397, CCDC112, TBCEL, ADGRA3, COA7, ME2, PKIA, FAM153A, CKMT1B, STX17, CCDC93, MCF2L2, MAP3K9, HIF1A, GPRASP3, FLOT2, RPS7, CHI3L1, CANX, TSKU, CXADR, PPP1CC, TMEM214, FLT3,
CCKBR, COL16A1, GRIK1-AS2, IBA57, TIMP4, RGS4, ALK, GRM3, NUF2, SLC10A7, PRDX1, COL24A1, FBLIM1, MYBPC1, BAG4, METTL14, DDX6, ZNFX1, PIK3R1, USO1, CLK1, MTMR2, PGAP4, POLD4, GRIK3,
CCDC125, PAQR3, DMAC1, ARPC3, SOWAHA, CYTH2, ARHGEF18, SRPK3, PCSK6, AGXT2, RFX1, DOCK11, SHTN1, GAB2, ZNF207, STX12, FAM3D, FKRP, SNRNP200, SLC25A38, SPI1, TRAPPC10, GOLGA1, LMO3, SMOX,
CFAP53, TNFRSF25, RPS6, GLUD1, RND2, ROPN1, TUBB8, CDC123, LRRIQ1, DUT, PCGF1, HS6ST1, MZT2A, SOX3, SLC9A1, EPB41, PSME2, NETO2, MEIS3, SP2, MEN1, PAQR6, DCAF7, CDV3, CADM3,
EXTL2, NXPH3, FBLN2, GTSF1L, ODR4, ACY3, LRRTM4, GNE, DPYSL3, LURAP1, C16orf46, GABRB1, MAP4, ACBD3, AP1M1, PCDHB16, FBH1, NPPC, GPATCH1, PSMD7, TMEM252, PTPRT, ADGRB2, PHLDB1, SUPT5H,
TUBGCP2, ZSCAN1, NAP1L4, MAP3K12, MRPL51, CCDC181, RAPH1, WHAMM, GABRA5, TFDP1, PCMTD2, MRPL58, HECTD3, NBEA, ZC3H7B, PTMA, CD38, TNRC6C, ZIC2, SLC25A22, CCDC9, NKD1, BTF3, ATF7, MECP2,
EPHX1, PFKFB2, LCLAT1, FGF8, NIPA2, ARL17B, CDC42EP3, LITAF, GAS2L2, SOX6, ARSK, CERCAM, BRF1, PFKFB3, SLC35E3, KIN, ARF3, GRID1, LCOR, PLEKHG6, LRCH3, GADD45G, ATP5PD, UNC5D, ORC6,
KIF13A, PIANP, E7EQL1, SPAG7, RAD54L2, CPT1B, FOXO4, ZNF563, ZNF669, MGAT1, CDK8, SAMTOR, RAB5A, PFDN1, TRAPPC14, CLIC1, OR56B4, ZNF25, ANKRD2, REXO2, SLC22A9, TNPO3, MRPS35, TBC1D3, FAM110B,
FECH, MAG, NUBP2, CTC1, RGMA, ANKRA2, ECD, NDUFA13, RGS7, ZNF436, GATA1, CRLF3, UBTD1, KBTBD2, NUTM2F, ARMCX3, ART3, CRMP1, MDH2, RALGDS, C12orf76, CSPG5, MPP3, STOM, LHFPL2,
ATP6V0E2, OLFM3, BAG1, CLIC4, KHDRBS2, TSLIG2, CCDC106, UTP4, DLG1, SETD1B, SAPCD1, COMMD4, CAPN12, ZSCAN22, MTREX, ATOH8, USP22, RTN3, LINGO1, ZNF584, ZNF621, ZNF232, UBALD1, UNC5B, MTR,
TM6SF1, LSM4, ABCA13, ITPKB, ERLIN2, ITSN1, ROBO2, NBN, ZNF331, LMAN1, SNX16, PALS1, HLTF, MEPCE, ENOSF1, WNK4, HRH3, P2RX6, EML1, SLC29A2, ZW10, GGT5, GFUS, GET1, NDUFA6,
ELOVL1, U2AF1L4, LRRC8C, MROH2B, SLC41A3, SPANXC, ZMYM2, GID4, MBD4, SKA2, MAPK8IP3, ST3GAL5, GABRG1, DDX50, NRBP2, TAF7, WFS1, VPS37A, LGI3, THAP4, UBL7, ETV7, HDAC10, NRIP1, TSPYL5,
COX7C, FTL, NHERF2, DENND5A, KMT2D, RASA3, ACTN2, BPTF, PDPN, AMER2, CCDC82, SERTM1, EIF3B, HNRNPLL, UBA1, PHF20, MINDY1, DENND4C, ZNF583, TUBG2, DNALI1, CTDSP2, WDR1, CFC1, P4HTM,
ARHGEF11, TYW5, ZSWIM6, CRCP, GOLGA5, SNX3, ZNF106, GTF2E2, TAF1C, SNTA1, RPS6KA1, RPL13A, SEPTIN5, MRPL53, ZNF302, GRAMD4, YWHAE, TIMM8B, CPSF3, E2F1, NR3C1, SLC49A3, HS3ST5, ARHGEF9, AKR1E2,
CDC26, MAN1A2, VPS26C, HHEX, SORBS1, ASB14, IQGAP1, ATP5MC3, WNT3A, ZNF454, TSEN2, DPP7, UPF2, GATA3, RSRP1, PBX1, MCRIP2, GNB1L, CPNE9, TLE2, ZFYVE27, MAP7D1, ARSA, GOLGA4, ZPR1,
CAPZA2, SMIM8, SNX29, ENKUR, TCEAL8, CDC25B, FAF2, ZNF428, XBP1, ZNF700, COIL, ATP9A, SDC4, NR3C2, RPS6KA5, CTBP1, CAPS2, SPRY1, MBOAT7, SMC2, MUS81, TIGD5, PHF12, TNFSF9, KDM5D
